Pathway: penbutolol pharmacodynamics pathway
Species: Homo sapiens
Database: Rat Genome Database Pathway Ontology annotations
Description: The pathway of penbutolol-target interaction and of the biochemical or physiological responses to drug. The drug is non-selective blocker of adrenergic receptor beta. Genetic variations can cause differences in the response of the organism to the drug.
Identifier: PW:0002239
Parent terms: is a penbutolol drug pathway
Evidence codes: EXP inferred from experiment

Genes annotated directly: EXP from SMPDB (60):
ATP1A1, KCNQ1, ATP1B1, TNNT3, ATP1B2, SNTB2, SLC8A1, HCN4, CACNA1G, ATP1B3, TPM1, CACNA1H, TNNC1, ATP1A2, ADRB1, PRKACA, KCNJ11, ALG10B, PRKAR1A, PLN, AGTR1, ATP1B4, CHRM2, KCNJ5, TNNI3,
KCNE2, KCNH2, KCNJ3, PLCB1, ABCC8, CACNB1, SNTA1, SCN5A, KCNJ2, ABCC9, ATP1A3, RYR2, TNNC2, KCNE1, FXYD2, CACNA1C, ITPR1, KCNJ4, TNNI1, CALM1, ATP1A4, CACNA2D2, MYLK, TPM2, TNNT2,
KCNA5, KCNIP2, KCND3, TNNT1, KCNK1, ATP2A2, SNTB1, DLG1, TNNI2, KCNJ8
